insulin receptor substrate binding
Gallus gallus, Gene Ontology annotations

Binding to an insulin receptor substrate (IRS) protein, an adaptor protein that bind to the transphosphorylated insulin and insulin-like growth factor receptors, are themselves phosphorylated and in turn recruit SH2 domain-containing signaling molecules to form a productive signaling complex.

Identifier: GO:0043560
Synonyms: insulin receptor substrate [protein] binding; IRS [protein] binding; IRS binding
Parent terms: is a protein binding
Aspect: molecular function
Evidence codes: IEA electronic annotation

Genes annotated directly: enables, IEA (6):
GRB2 INSR INSRR PRKCZ PIK3R1 IGF1R
